Compounds and their targets, DGIdb
Organism: Homo sapiens

ARI-2243: DPP4 (TdgClinicalTrial)
MELOGLIPTIN: DPP4 (TdgClinicalTrial)
LINAGLIPTON: DPP4 (TdgClinicalTrial)
BEGELOMAB: DPP4 (antibody, inhibitor; ChEMBL, GuideToPharmacology)
GOSOGLIPTIN: DPP4 (inhibitor; ChEMBL)
GEMIGLIPTIN: DPP4 (inhibitor; ChEMBL)
ALOGLIPTIN BENZOATE: DPP4 (inhibitor; ChEMBL)
EVOGLIPTIN: DPP4 (inhibitor; ChEMBL)
TRELAGLIPTIN SUCCINATE: DPP4 (inhibitor; ChEMBL)
CARMEGLIPTIN: DPP4 (inhibitor; ChEMBL)
DBPR-108: DPP4 (inhibitor; ChEMBL)
SAXAGLIPTIN HYDROCHLORIDE: DPP4 (inhibitor; ChEMBL)
ANAGLIPTIN: DPP4 (inhibitor; ChEMBL, GuideToPharmacology)
OMARIGLIPTIN: DPP4 (inhibitor; ChEMBL, GuideToPharmacology); KCNH2 (DTC)
LINAGLIPTIN: DPP4 (inhibitor; ChEMBL, GuideToPharmacology); POU2F2 (DTC)
DUTOGLIPTIN: DPP4 (inhibitor; ChEMBL, TdgClinicalTrial)
BISEGLIPTIN: DPP4 (inhibitor; ChEMBL, TdgClinicalTrial)
COMPOUND 1 [XIAO ET AL. 2014]: DPP4 (inhibitor; GuideToPharmacology)
ZY15557: DPP4 (inhibitor; GuideToPharmacology)
COMPOUND 24DD [PMID: 20684603]: DPP4 (inhibitor; GuideToPharmacology); DPP8 (inhibitor; GuideToPharmacology); DPP9 (inhibitor; GuideToPharmacology)
SAXAGLIPTIN ANHYDROUS: DPP4 (inhibitor; GuideToPharmacology, TEND, TdgClinicalTrial)
ALOGLIPTIN: DPP4 (inhibitor; GuideToPharmacology, TdgClinicalTrial)
US8470836, 2: DPP7 (TTD)
US8470836, 8: DPP7 (TTD)
BDBM50434164: DPP7 (TTD)
BDBM50434165: DPP7 (TTD)
BDBM50382283: DPP7 (TTD)
CRWCYVOHVXAEMF-LBPRGKRZSA-N: DPP7 (TTD)
US8470836, 6: DPP7 (TTD)
US8470836, 5: DPP7 (TTD)
UAMC00039: DPP7 (inhibitor; GuideToPharmacology)
COMPOUND 18 [PMID: 15664838]: DPP8 (inhibitor; GuideToPharmacology)
1G244: DPP9 (inhibitor; GuideToPharmacology); DPP8 (inhibitor; GuideToPharmacology)
TOMINOSTAT: DPP9 (inhibitor; GuideToPharmacology); DPP8 (inhibitor; GuideToPharmacology)
COMPOUND 42 [PMID: 37721854]: DPP9 (inhibitor; GuideToPharmacology); DPP8 (inhibitor; GuideToPharmacology)
ICED-2: DPP9 (inhibitor; GuideToPharmacology); DPP8 (inhibitor; GuideToPharmacology)
Flourouracil: DPYD (CGI)
Pyrimidine analogues: DPYD (PharmGKB)
fluorouracil / salicylic acid: DPYD (PharmGKB)
FLUCYTOSINE: DPYD (PharmGKB); AR (DTC)
